Organism: Sus scrofa
Source: Gene Ontology annotations
Aspect: biological process
Evidence codes: IBA biological aspect of ancestor

Genes annotated directly (1):
- CEND1 (cell cycle exit and neuronal differentiation 1): involved in, IBA

GO term: cerebellar granular layer maturation
A developmental process, independent of morphogenetic (shape) change, that is required for the cerebellar granular layer to attain its fully functional state. The granular layer is the innermost layer of the cerebellar cortex. This layer contains densely packed small neurons, mostly granule cells. Some Golgi cells are found at the outer border. Granule neurons send parallel fibers to the upper molecular layer, where they synapse with Purkinje cell dendrites. Mossy fibers from the pontine nuclei in the white matter synapse with granule cell axons, Golgi cell axons and unipolar brush interneuron axons at cerebellar glomeruli in the granule cell layer.
Identifier: GO:0021686
Parent terms: is a anatomical structure maturation; part of cerebellar granular layer development; part of cerebellar cortex maturation
